MP_ARREST_OF_MALE_MEIOSIS
Mus musculus, MSigDB 2026.2.Mm, Mammalian Phenotype Ontology

cessation of the progression of the process of nuclear division that results in sperm with one half the normal chromosome number of the original cell

Exact source: MP:0008261

Members (147):
1700028K03Rik, 1700102P08Rik, 4930447C04Rik, Agpat1, Akap9, Ankrd31, Ar, Atf7ip2, Atm, Bax, Bend2, Brdt, Bsg, Ccna1, Ccnb1ip1, Cdc14a, Cep250, Cga, Cks2, Cnbd2, Cpeb1, Crem, Ddx4, Dmc1, Dmrtb1,
Dmrtc2, Dnmt3c, Dnmt3l, Eif4g3, Fbxo43, Fkbp6, Gal3st1, Gm38999, Gnpat, Gnrh1, Gnrhr, Gtsf1, H2ax, Henmt1, Hfm1, Hormad1, Hsf5, Hsp90aa1, Hspa4, Hspbp1, Ing2, Kash5, Kctd19, Kif18a, Kiss1r,
Kl, Lmna, M1ap, Majin, Map2, Map7, Mcm8, Mcm9, Mcmdc2, Mcph1, Mei1, Mei4, Meikin, Meioc, Meiosin, Mgat2, Mir202, Mlh1, Morc1, Morc2b, Mov10l1, Msh5, Mybl1, Ndc1, Nkapl,
Nr2c2, Nxf2, Piwil1, Piwil2, Piwil4, Pld6, Pold3, Ppp2r1b, Prdm9, Prokr2, Psma8, Psmc3ip, Rad21l, Rad51ap2, Rad51c, Ranbp9, Rbmxl2, Rec8, Redic1, Rnf212, Rnf216, Rpl10l, Scai, Scmh1, Setx,
Sgo2a, Shcbp1l, Shoc1, Siah1a, Sirt1, Slc19a2, Slc25a31, Smc1b, Spast, Spata22, Spdya, Spidr, Spo11, Stra8, Stx2, Sun1, Swsap1, Syce1, Syce2, Sycp1, Sycp2, Sycp3, Tcfl5, Tdrd12, Tdrd5,
Tdrd9, Tdrkh, Tent5c, Terb1, Terb2, Tesmin, Tex14, Tex15, Tex19.1, Top6bl, Topaz1, Trip13, Tsc22d3, Tsn, Ubb, Ube2j2, Ubr2, Ythdc2, Zc3hc1, Zcwpw1, Zfp541, Zmym3
